Organism: Drosophila melanogaster
Source: FlyEnrichr library GO Biological Process GeneRIF Predicted zscore
Set type: genes predicted for the term from their co-expression with genes already linked to it

Genes (10):
Ge-1, Kat60, sqd, aop, S6k, kuz, Akt, E2f1, Ssu72, Vang

Gene list: regulation of insulin-like growth factor receptor signaling pathway (GO:0043567)
